# ZNF704 human tf ARCHS4 coexpression

Organism: Homo sapiens
Source: Enrichr library ARCHS4 TFs Coexp
Set type: genes whose expression correlates most with the named gene across public RNA-seq samples
Resource: http://amp.pharm.mssm.edu/archs4

Genes (299):
ABAT, ABI2, AC092835.2, ADAM22, ADAMTS9, ADCY1, ADD2, ADGRL1, ADGRL3, AFDN, AGAP1, AKAP11, AKAP6, AKAP9, AKT3, AMER2, AMOTL1, ANK2, ANK3, ANKRD50, APC, ARHGAP21, ARHGAP32, ARHGAP33, ARHGAP35,
ARHGEF12, ARHGEF7, ARL10, ARNT2, ASH1L, ASTN1, ASTN2, ASXL3, ATP8A2, ATP9A, AUTS2, B3GAT1, BLTP1, BMPR2, BPTF, BRSK2, BRWD1, BSN, C1GALT1P1, C3orf70, CACNA1C, CACNA2D1, CACNB4, CADM2, CAMSAP2,
CCDC14, CCDC88A, CDK5R1, CDKL5, CELF3, CELSR2, CELSR3, CEP170, CHL1, CLASP1, CLASP2, CLVS2, CORO2B, CPLANE1, CRACD, CSRNP3, CTC-563A5.4, CTNNA3, CTNND2, CUX2, DAB2IP, DCHS1, DCLK1, DCLK2, DCX,
DGKI, DIP2C, DLG2, DLGAP1, DMD, DOCK3, DOK6, DPYSL2, DPYSL3, DSCAML1, DST, DYNC1H1, DYNC1LI2, ENC1, FAM131B, FAM168A, FAM228B, FAM241A, FARP1, FAT3, FAT4, FLRT2, FMNL2, FNBP1L, FOXG1,
FRK, FRMD4A, FSIP2, FUT9, FZD3, GABBR1, GNAO1, GPRIN1, GRIA2, GRIK3, GRIN2B, GUCY1A2, HECTD2, HECTD4, HERC1, HERC2, HIPK2, HYDIN2, IGF1, IGSF3, ILDR2, INTU, ITSN1, KALRN, KCNA1,
KCNQ2, KIAA0408, KIAA1328, KIAA1549, KIAA1549L, KIDINS220, KIF1A, KIF1B, KIF21A, KIF26B, KIF3C, KIF5C, KMT2A, KMT2C, LIFR, LONRF2, LRRC7, LSAMP, LUZP2, MACF1, MAGI1, MAP2, MAP4K4, MAPT, MAST2,
MCF2L, MICAL3, MIPOL1, MPDZ, MPPED1, MPPED2, MRTFB, MSI2, MTCL2, MTUS1, MYEF2, MYLK3, MYO5A, MYO9A, MYORG, NAV2, NBEA, NCAN, NEBL, NEDD4L, NEO1, NFASC, NINL, NOPCHAP1, NPAS3,
NPIPA1, NRXN3, NSG2, NTRK3, PAFAH1B1, PBRM1, PBX1, PCDH15, PCDH7, PCDHGA2, PCLO, PDE10A, PDE4DIP, PDGFRA, PEG3, PGAP1, PHLDB1, PIK3R3, PIP4K2B, PKD1, PLCB1, PLEKHH1, PLXNA2, PLXNA4, PLXNB1,
POGZ, POU3F2, POU3F3, PPM1L, PRR36, PRRC2B, PSD3, PTCH1, PTPRD, PTPRS, PYGO1, QKI, RALGAPA1, RAP2A, RAPGEF5, RASAL2, RBFOX1, RBFOX2, RERE, REV3L, RGS12, ROBO1, ROBO2, RP11-124L9.2, RP3-403A15.5,
RPAP2, RTN4, RUFY3, SASH1, SATB2, SCAPER, SCARB2, SCD5, SCN3A, SCN3B, SDK1, SECISBP2L, SEPTIN3, SETBP1, SEZ6L, SFT2D2, SHANK2, SHC3, SLAIN1, SLC22A23, SLC25A27, SLC4A4, SLC8A1, SLCO5A1, SOCS7,
SORBS1, SORBS2, SORT1, SOX4, SPAG9, SPIRE1, SPTAN1, SPTBN1, SRCIN1, SRGAP3, SRSF11, STARD9, STOX2, SYT11, TANC1, TANC2, TAOK1, TBC1D16, TCAF1, TCF4, TENM4, THRA, TJP1, TMEM108, TMEM178B,
TMOD2, TMTC2, TNKS, TOX3, TRIL, TRIM2, TTC3, TTLL7, TUB, VPS13D, WDFY3, WNK2, YLPM1, ZBTB10, ZBTB18, ZBTB20, ZCCHC14, ZMIZ1, ZNF462, ZNF471, ZNF532, ZNF608, ZNF664, ZYG11B
